Organism: Saccharomyces cerevisiae S288C
Source: Gene Ontology annotations
Aspect: molecular function
Evidence codes: IBA biological aspect of ancestor; IDA direct assay; IEA electronic annotation; IMP mutant phenotype; RCA reviewed computational analysis

Genes annotated directly (5):
- ASP3-1: enables, IDA PMID:238936; IEA; IBA; RCA (part of L-asparagine catabolic process; occurs in cytosol; has input water; has input L-asparagine zwitterion; has output ammonium)
- ASP3-2: enables, IDA PMID:238936; IEA; IBA; RCA (part of L-asparagine catabolic process; occurs in cytosol; has input water; has input L-asparagine zwitterion; has output ammonium)
- ASP3-4: enables, IDA PMID:238936; IEA; IBA; RCA (part of L-asparagine catabolic process; occurs in cytosol; has input water; has input L-asparagine zwitterion; has output ammonium)
- ASP3-3: enables, IDA PMID:238936; IEA; IBA; RCA (part of L-asparagine catabolic process; occurs in cytosol; has input water; has input L-asparagine zwitterion; has output ammonium)
- ASP1: enables, IDA PMID:17537182; IMP PMID:17537182; IDA PMID:27824095; IMP PMID:27824095; 3 more

GO term: asparaginase activity
Catalysis of the reaction: L-asparagine + H2O = L-aspartate + NH4+.
Identifier: GO:0004067
Parent terms: is a amidase activity
